# THYN1 (thymocyte nuclear protein 1)

Organism: Homo sapiens
Source: ChEA3 tissue library, hematopoietic
Content: genes co-expressed with the factor in samples of this tissue

Co-expressed genes (300):
RPS14, RPL23A, COA3, COX6A1, ATP5F1C, RPS19, RPL3, TMEM14C, ECH1, RPS3, ATP5MC2, SNRPD2, PSMB3, DAD1, RP11-815I9.5, NDUFB8, TXN2, LAMTOR2, UROD, LRRC75A, NDUFB6, NDUFA13, SUMO1, C19orf53, SNRPC,
SOD1, RPL7, ROMO1, TIMM13, UQCR10, RPL21, RPS18, RP11-293K19.1, TPI1, RPS25, ATP5PO, CTD-2555K7.3, PHPT1, TMEM14B, MRPL57, TRMT112, ATP5MC1, RPL34, CUTA, NDUFB11, NHP2, RPL18A, SNRPG, POLR2F, APOBEC3C,
EXOSC5, UXT, GS1-124K5.8, NAA38, STRA13, MRPL47, WDR83OS, NDUFA1, ERAL1, IMPDH2, SF3B5, COX7A2, SNRPE, MRPL24, NME1, NDUFC2-KCTD14, BEX3, HINT1, OST4, KIAA0319L, PSMA4, LDHB, NDUFB9, PRDX3, SKP1,
RPL41, RPL36, LAMTOR1, VKORC1, ENPP7P2, PSMB6, TIMM17B, APRT, TMEM14A, SNRPD1, CIAO2A, SLC25A5, RLN1, SF3B6, MRPS18B, RPL23, NDUFAF3, RPS5, SNAPIN, RPL15, PAPSS1, RP11-411B6.6, COX5B, OSTC, SELENOH,
PHB1, ESD, EEF1B2, UNGP3, ATP5MJ, SRP14, GSTP1, ABRACL, LSM6, ATP6V1F, TXNDC9, CTNNBL1, PSMB1, MIF, CCDC51, PSMB5, PQBP1, NOP16, RPL5, SMIM26, COMMD6, TRAPPC6A, SDHAF3, ILF2, TOMM5,
GGCT, SNRPF, LSM7, PCMT1, TALDO1, CNOT9, IFTAP, RSL1D1, PCLAF, BLVRA, COPS6, TMEM35B, MCRS1, CCNB3, ATP5PF, RP11-69M1.3, NSMCE1, COX6C, SKIC8, PTRHD1, THRAP3, SS18L2, RPL36AL, RBIS, ANAPC11,
ALG3, TRIP10, EEF1B2P6, VPS25, SCAND3P1, POLR2I, ADK, MRPL40, MEA1, SET, NDUFS4, PSMA7, PSMB10, NDUFA2, POLR2L, SYNJ2BP-COX16, TOMM22, SNRPD3, RP11-977G19.10, ELOB, MRPS21, RP11-101E5.2, RP11-572P18.1, MRPL16, ATP5MG,
PSMD4, ATP5IF1, UQCRQ, STOML2, HMGN3, COX6B1, MRPL36, HAUS1, HIKESHI, RP11-17G11.1, MRPL13, NEDD8, BRIX1, MRPS18C, SLIRP, DNAJC19, FAM30C, HSBP1, EIF6, RPLP0, STON2, ACP1, MRPL20, NOP10, OCIAD2,
SKA2, ARL2, NMI, COX8A, ATP5PB, COMMD3-BMI1, NDUFS5, TXN, PRDX4, COX7A2L, ICAM2, FAM162A, RPL7P9, RAP2B, PDCL3, NPM1, HSP90AB3P, GTF3C6, EXOSC8, NANS, NOSIP, MTLN, NDUFS2, BANF1, H2AZ1,
IFITM3, TMA7, UBE2V1, PEBP1, HENMT1, ICAM4, PARK7, UQCRC1, UCHL3, POMP, NDUFV2P1, SRI, LAMTOR5, SLC39A4, NDUFA12, PSMB7, UBE2L6, DPM3, CCDC12, MPC2, ZCRB1, BOLA3, NDUFA6, MGST2, AC092155.1,
FMC1, NDUFC2, FAM8A5P, CKS2, LSM3, SLC25A51P2, NDUFAB1, TMEM179B, PDCD5, TP53, RPL7P23, NDUFB2, PSMA1, HLTF, SSBP1, FRG1, R3HCC1, HSPE1, SPCS1, MRPS7, SNU13, RACK1, HPRT1, NDUFA8, MDH2,
HDDC3, GSTM2P1, KCNV2, SARNP, FAM124B, METAP1D, RP1-241P17.7, PSMA2, ETFB, TRAPPC1, TOMM6, CTB-60B18.23, CDY18P, WDR95P, ACOT13, PMVK, SSB, DHRS3, PSMB2, ADH5P2, RPL13AP25, PWP1, TIMM8B, EIF3I, TIMCC
